Gene list: FGFR1
Organism: Homo sapiens
Source: Enrichr library KEA 2015
Set type: substrates of a kinase
Resource: http://amp.pharm.mssm.edu/Enrichr

Genes (17):
- BCAR1 (BCAR1 scaffold protein, Cas family member)
- CTTN (cortactin)
- FGFR1 (fibroblast growth factor receptor 1)
- FGFR2 (fibroblast growth factor receptor 2)
- FGFR3 (fibroblast growth factor receptor 3)
- FGR (FGR proto-oncogene, Src family tyrosine kinase)
- FLG (filaggrin)
- FRS2 (fibroblast growth factor receptor substrate 2)
- LDHA (lactate dehydrogenase A)
- PDK1 (pyruvate dehydrogenase kinase 1)
- PDP1 (pyruvate dehydrogenase phosphatase catalytic subunit 1)
- PKM (pyruvate kinase M1/2)
- PLCG1 (phospholipase C gamma 1)
- RPS6KA3 (ribosomal protein S6 kinase A3)
- SH2D2A (SH2 domain containing 2A)
- SYNCRIP (synaptotagmin binding cytoplasmic RNA interacting protein)
- ZMYM2 (zinc finger MYM-type containing 2)
